Transcription factor: ZNF83 (zinc finger protein 83) (part 2 of 3)
Species: Homo sapiens
Database: TFLink, small- and large-scale evidence

Targets, continued:
GNB2, GNB4, GNG4, GNG8, GNL1, GNL2, GNL3, GNMT, GNPTAB, GNS, GOLGA2, GOLGA3, GOLGA5, GOLGA7, GOLGB1, GOLIM4, GOLM2, GOLPH3L, GOLT1B, GON4L, GON7, GORAB, GORASP1, GORASP2, GOSR1,
GOSR2, GOT2, GPA33, GPAA1, GPALPP1, GPAM, GPANK1, GPAT3, GPAT4, GPATCH11, GPATCH2, GPATCH3, GPATCH4, GPBP1, GPBP1L1, GPD1L, GPD2, GPHN, GPHRA, GPI, GPKOW, GPN1, GPN2, GPN3, GPNMB,
GPR108, GPR137C, GPR146, GPR157, GPR158, GPR15LG, GPR160, GPR161, GPR162, GPR176, GPR19, GPR21, GPR3, GPR35, GPR39, GPR63, GPRC5C, GPS2, GPSM1, GPSM2, GPT2, GPX1, GPX2, GPX4, GRAMD1A,
GRAMD1C, GRAMD2B, GRB14, GRB2, GRB7, GRHL1, GRHL3, GRHPR, GRIPAP1, GRK1, GRK3, GRK4, GRK6, GRM8, GRN, GRPEL2, GRSF1, GRWD1, GSAP, GSDMD, GSE1, GSK3A, GSK3B, GSPT1, GSS,
GSTA4, GSTCD, GSTK1, GSTM4, GSTO1, GSTO2, GSTP1, GSTZ1, GTF2A1, GTF2A2, GTF2B, GTF2F1, GTF2F2, GTF2H3, GTF2H4, GTF2I, GTF2IRD1, GTF3C1, GTF3C3, GTF3C4, GTF3C6, GTPBP1, GTPBP10, GTPBP2, GTPBP3,
GTPBP8, GTSE1, GUCD1, GUF1, GUK1, GXYLT1, GXYLT2, GYS1, GZF1, H2AC11, H2AC20, H2AC21, H2AC25, H2AC4, H2AC7, H2AJ, H2AX, H2AZ1, H2AZ2, H2BC11, H2BC12, H2BC13, H2BC15, H2BC21, H2BC26,
H2BC4, H2BC9, H3-3A, H3C1, H4C1, H6PD, HABP4, HACD2, HACD3, HACL2, HAGH, HAGHL, HARBI1, HARS1, HARS2, HAS3, HASPIN, HAUS1, HAUS4, HAUS5, HAUS8, HAVCR1, HBP1, HBS1L, HCCS,
HCFC1R1, HCFC2, HDAC1, HDAC2, HDAC4, HDAC5, HDAC6, HDAC7, HDAC8, HDDC2, HDGF, HDGFL2, HDGFL3, HDHD3, HDHD5, HDIP1, HDLBP, HEATR3, HEATR5A, HEATR5B, HEBP1, HECTD1, HECTD2, HECTD3, HECTD4,
HECW1, HEG1, HELB, HELLS, HELQ, HEMGN, HEMK1, HEMK2, HENMT1, HEPH, HERC1, HERC3, HERC4, HERC6, HERPUD2, HES4, HESX1, HEXA, HEXIM1, HEXIM2, HEY2, HGFAC, HGH1, HGS, HGSNAT,
HIBCH, HID1, HIF1A, HIF1AN, HIF3A, HIGD2A, HIKESHI, HILPDA, HINFP, HINT1, HINT2, HINT3, HIP1R, HIPK1, HIPK2, HIRIP3, HIVEP1, HJURP, HK1, HLA-A, HLA-DPB1, HLA-F, HLCS, HM13, HMBOX1,
HMBS, HMCES, HMCN2, HMG20A, HMG20B, HMGA2, HMGB1, HMGB2, HMGB3, HMGCL, HMGCS2, HMGN1, HMGN4, HMGN5, HMGXB3, HMGXB4, HMOX1, HMOX2, HNF1A, HNF4A, HNMT, HNRNPA2B1, HNRNPA3, HNRNPC, HNRNPD,
HNRNPDL, HNRNPF, HNRNPH2, HNRNPH3, HNRNPK, HNRNPL, HNRNPLL, HNRNPM, HNRNPR, HNRNPUL1, HNRNPUL2, HNRNPUL2-BSCL2, HOMER1, HOMER2, HOMEZ, HOOK1, HOOK2, HOOK3, HOXA10, HOXA13, HOXA4, HOXA9, HOXB3, HOXB4, HOXB9,
HOXC6, HOXD1, HOXD3, HP1BP3, HPCAL1, HPS3, HPS4, HPSE, HRCT1, HRH1, HROB, HS3ST3B1, HSBP1, HSCB, HSD11B1L, HSD17B11, HSD17B12, HSD17B14, HSD17B2, HSD17B4, HSD17B6, HSDL2, HSF1, HSP90AA1, HSP90AB1,
HSP90B1, HSPA12A, HSPA13, HSPA14, HSPA2, HSPA4, HSPA4L, HSPA9, HSPB1, HSPB6, HSPBP1, HSPD1, HSPE1, HSPE1-MOB4, HSPG2, HSPH1, HTATSF1, HTD2, HTR5A, HTR6, HTRA2, HTT, HUS1, HYAL3, HYCC1,
HYCC2, HYOU1, HYPK, IARS1, IBA57, ICA1L, ICAM5, ICE1, ICE2, ICMT, ID1, ID2, ID3, IDE, IDH1, IDH2, IDH3A, IDH3G, IDI1, IER3IP1, IER5, IFI16, IFI30, IFI35, IFI6,
IFIH1, IFIT2, IFNAR1, IFNAR2, IFRD1, IFRD2, IFT122, IFT140, IFT172, IFT20, IFT38, IFT46, IFT52, IFT56, IFT57, IFT70A, IFT70B, IFT74, IFT80, IFT88, IFTAP, IGDCC4, IGF1R, IGF2BP3, IGFL2,
IGFL4, IGHMBP2, IGLV6-57, IGSF23, IGSF9, IK, IKBIP, IKBKB, IKBKE, IKZF2, IKZF4, IKZF5, IL10RB, IL17RC, IL17RD, IL18, IL1B, IL1R1, IL1R2, IL1RAP, IL20RA, IL22RA1, IL23A, IL33R, IL40,
IL4I1, IL4R, IL6, IL6R, IL6ST, ILF2, ILF3, ILRUN, IMMT, IMP3, IMP4, IMPACT, IMPDH1, IMPDH2, INAFM1, INAVA, INCA1, INF2, ING1, ING2, ING4, ING5, INHA, INIP, INKA1,
INKA2, INO80, INO80B, INO80B-WBP1, INO80D, INO80E, INPP1, INPP5D, INSIG2, INSYN2B, INTS1, INTS10, INTS13, INTS14, INTS2, INTS4, INTS5, INTS6, INTS8, INTS9, INVS, IP6K1, IP6K2, IPO11, IPO13,
IPO4, IPO7, IQANK1, IQCB1, IQCH, IQCK, IQGAP1, IQGAP2, IQGAP3, IQUB, IRAK1, IREB2, IRF2, IRF2BP1, IRF2BP2, IRF2BPL, IRF3, IRF6, IRF7, IRF9, ISCA1, ISG15, ISG20, ISG20L2, ISL2,
ISLR2, ISM1, ISOC1, ISOC2, IST1, ISY1, ITCH, ITGA1, ITGA11, ITGA2B, ITGA3, ITGA6, ITGA7, ITGAE, ITGAV, ITGB1, ITGB3BP, ITGB4, ITGB5, ITM2B, ITPKB, ITPKC, ITPR1, ITPRID2, ITPRIPL2,
IVD, IYD, IZUMO1, IZUMO4, JADE1, JADE2, JAG1, JAGN1, JAK2, JAK3, JARID2, JKAMP, JMJD1C, JMJD4, JMJD6, JMY, JOSD1, JOSD2, JPT1, JSRP1, JUNB, JUP, KALRN, KANK1, KANK2,
KANSL1, KANSL1L, KANSL2, KANSL3, KANTR, KASH5, KAT14, KAT2B, KAT5, KAT6A, KAT7, KATNAL1, KATNBL1, KAZALD1, KAZN, KBTBD2, KBTBD6, KBTBD7, KBTBD8, KCNA6, KCNAB2, KCNC3, KCNG3, KCNH3, KCNH7,
KCNIP2, KCNIP3, KCNJ11, KCNJ5, KCNK1, KCNK5, KCNK6, KCNMB4, KCNQ4, KCNS3, KCNV1, KCTD10, KCTD16, KCTD2, KCTD20, KCTD21, KCTD3, KCTD7, KCTD9, KDELR1, KDF1, KDM1A, KDM1B, KDM2A, KDM2B,
KDM3A, KDM4B, KDM4C, KDM4D, KDM5A, KDM5C, KDM5D, KDM6B, KDM7A, KDM8, KDSR, KHDC4, KHDRBS1, KHDRBS3, KHK, KHSRP, KIAA0040, KIAA0319, KIAA0319L, KIAA0586, KIAA0753, KIAA0825, KIAA0930, KIAA1191, KIAA1586,
KIAA1671, KIAA1958, KIDINS220, KIF11, KIF12, KIF16B, KIF18A, KIF18B, KIF1B, KIF1C, KIF20A, KIF20B, KIF21A, KIF23, KIF26B, KIF2A, KIF2C, KIF3A, KIF3B, KIFAP3, KIFBP, KIFC1, KIFC2, KIFC3, KIN,
KIRREL1, KISS1, KIZ, KLC1, KLC2, KLF10, KLF15, KLF16, KLF4, KLF5, KLF6, KLF7, KLHDC10, KLHDC3, KLHDC4, KLHDC8B, KLHDC9, KLHL12, KLHL17, KLHL2, KLHL20, KLHL22, KLHL24, KLHL26, KLHL27,
KLHL28, KLHL35, KLHL42, KLHL8, KLRG1, KMT2A, KMT5A, KNSTRN, KPNA3, KPNA4, KPNA5, KPNA6, KPNB1, KPTN, KRABD2, KRCC1, KREMEN1, KRI1, KRT14, KRT15, KRT19, KRT36, KRT5, KRT7, KRT8,
KRT86, KRTAP10-5, KRTAP5-5, KSR2, KTI12, KXD1, L2HGDH, L3HYPDH, L3MBTL1, L3MBTL2, L3MBTL3, L3MBTL4, LACC1, LACTB, LACTB2, LAD1, LAG3, LAMA2, LAMA3, LAMB3, LAMC2, LAMP1, LAMTOR1, LAMTOR2, LAMTOR3,
LAMTOR4, LAMTOR5, LANCL1, LANCL2, LAP3, LAPTM4A, LARP1, LARP7, LARS1, LARS2, LASP1, LBH, LBR, LCA5, LCA5L, LCK, LCLAT1, LCMT1, LCMT2, LCN2, LCOR, LCORL, LCP1, LCTL, LDAF1,
LDAH, LDB1, LDHA, LDHB, LDLR, LDLRAD2, LDLRAP1, LEF1, LEMD2, LEMD3, LENG1, LENG8, LEO1, LEPR, LEPROT, LEPROTL1, LETM1, LETM2, LFNG, LGALS1, LGALS4, LGALS8, LGALSL, LGI3, LGMN,
LGR5, LGR6, LHPP, LHX1, LHX9, LIAS, LIAT1, LIG1, LIG3, LIG4, LILRB3, LILRB4, LIMA1, LIMCH1, LIMD1, LIMK2, LIN28A, LIN37, LIN52, LIN54, LIN7C, LIN9, LINC03040, LINGO1, LINS1,
LIPA, LIPG, LIPT1, LITAF, LIX1L, LLGL2, LMAN1L, LMAN2L, LMBR1, LMBRD1, LMBRD2, LMCD1, LMF2, LMNA, LMNTD1, LMNTD2, LMO3, LMO4, LMO7, LMTK1, LMTK2, LMTK3, LNP1, LNPEP, LNPK,
LNX2, LOC645967, LONP1, LONP2, LONRF3, LOXL1, LOXL3, LOXL4, LPAR2, LPAR5, LPCAT4, LPIN2, LPP, LRBA, LRCH3, LRCH4, LRFN4, LRIG1, LRIG2, LRIG3, LRP1, LRP10, LRP12, LRP2, LRP2BP,
LRP3, LRP6, LRP8, LRPAP1, LRPPRC, LRRC14, LRRC20, LRRC23, LRRC27, LRRC28, LRRC3, LRRC31, LRRC40, LRRC41, LRRC45, LRRC46, LRRC47, LRRC49, LRRC58, LRRC59, LRRC61, LRRC63, LRRC73, LRRC75B, LRRC8B,
LRRC8C, LRRC8E, LRRIQ3, LRRK1, LRRN4, LRSAM1, LRTOMT, LRWD1, LSM1, LSM10, LSM14A, LSM5, LSM8, LSR, LST1, LTA4H, LTB4R2, LTBP1, LTBP3, LTBP4, LTBR, LTK, LTN1, LTO1, LTV1,
LUC7L, LUC7L2, LUC7L3, LURAP1L, LUZP1, LXN, LY75, LYAR, LYN, LYPD3, LYPD5, LYPD6, LYPLA2, LYRM1, LYRM2, LYRM4, LYRM7, LYRM9, LYSMD1, LYSMD3, LYSMD4, LYST, LYZ, LZTFL1, LZTR1,
LZTS3, M6PR, MACC1, MACROD2, MAD1L1, MAD2L1BP, MADD, MAF1, MAFF, MAFK, MAGED2, MAGI3, MAGIX, MAGOH, MAGOHB, MAGT1, MAK, MAK16, MALSU1, MAML1, MAML2, MAML3, MAMSTR, MAN1A2, MAN1B1,
MAN2A1, MAN2A2, MANF, MANSC1, MAOA, MAP1A, MAP1LC3B, MAP1S, MAP2K1, MAP2K2, MAP2K5, MAP2K6, MAP2K7, MAP3K1, MAP3K10, MAP3K11, MAP3K12, MAP3K13, MAP3K14, MAP3K2, MAP3K21, MAP3K3, MAP3K5, MAP3K7, MAP3K8,
MAP3K9, MAP4K1, MAP4K2, MAP4K5, MAP7, MAPDA, MAPK1, MAPK14, MAPK1IP1L, MAPK6, MAPK7, MAPK8IP3, MAPKAPK2, MAPKAPK3, MAPKAPK5, MAPKBP1, MAPRE2, MARCHF3, MARCHF5, MARCHF6, MARCHF7, MARCHF8, MARCHF9, MARF1, MARK1,
MARK2, MARK4, MARS1, MARVELD1, MASP2, MAST1, MAST3, MAST4, MASTL, MAT2A, MAT2B, MATCAP1, MATCAP2, MATN1, MATR3, MAU2, MAVS, MAX, MAZ, MB, MBD4, MBD5, MBD6, MBLAC1, MBNL1,
MBOAT2, MBOAT7, MBP, MBTD1, MBTPS1, MC1R, MCC, MCCC1, MCCC2, MCF2L, MCFD2, MCIDAS, MCL1, MCM10, MCM3, MCM3AP, MCM4, MCM5, MCM6, MCM7, MCM8, MCM9, MCMBP, MCOLN1, MCOLN3,
MCRIP2, MCTP2, MCU, MCUB, MDC1, MDH1, MDH1B, MDH2, MDK, MDM2, MDM4, MDN1, MDP1, ME3, MEA1, MEAF6, MECOM, MECR, MED1, MED11, MED13, MED14, MED15, MED17, MED18,
MED19, MED21, MED22, MED23, MED24, MED25, MED28, MED30, MED31, MED4, MED6, MED8, MED9, MEF2A, MEF2C, MEGF11, MEGF8, MEGF9, MEIG1, MEIS1, MEIS2, MELK, MELTF, MEMO1, MEN1,
MEPCE, MERTK, MESD, MEST, MET, METAP1, METAP2, METTL13, METTL14, METTL15, METTL16, METTL18, METTL21A, METTL23, METTL25, METTL25B, METTL26, METTL2A, METTL2B, METTL3, METTL6, METTL9, MEX3A, MEX3C, MFAP1,
MFAP3, MFAP3L, MFF, MFGE8, MFN1, MFN2, MFNG, MFSD11, MFSD12, MFSD6, MGAT1, MGAT5, MGME1, MGRN1, MGST1, MGST2, MGST3, MIA2, MIA3, MIB2, MICAL1, MICAL2, MICALL1, MICB, MICOS13,
MICU1, MICU2, MIDEAS, MIDN, MIEF1, MIEF2, MIER1, MIF, MIF4GD, MIGA1, MIGA2, MIMS1, MINDY1, MINDY3, MIOS, MIOX, MIPEP, MIR1915HG, MIS12, MIS18A, MIS18BP1, MISFA, MISO1, MISP, MITD1,
MITF, MIX23, MKI67, MKKS, MKLN1, MKNK1, MKNK2, MKRN1, MKRN2, MLEC, MLF1, MLF2, MLH1, MLH3, MLKL, MLLT1, MLLT10, MLLT3, MLLT6, MLST8, MLX, MLXIP, MMACHC, MMADHC, MMP11,
MMP15, MMP28, MMS22L, MMUT, MNAT1, MNMIP1, MNS1, MNT, MNX1, MOAP1, MOB1A, MOB1B, MOB4, MOGAT3, MOGS, MOK, MON1B, MORC2, MORF4L2, MORN2, MORN4, MORN5, MOSPD2, MOV10, MPC2,
MPG, MPHOSPH6, MPHOSPH8, MPI, MPND, MPP2, MPPE1, MPRIP, MPV17L2, MPZL2, MPZL3, MRAS, MRE11, MRFAP1, MRM1, MRM2, MRNIP, MRPL10, MRPL11, MRPL12, MRPL13, MRPL15, MRPL16, MRPL17, MRPL18,
MRPL19, MRPL20, MRPL22, MRPL24, MRPL27, MRPL3, MRPL30, MRPL32, MRPL33, MRPL34, MRPL35, MRPL39, MRPL4, MRPL42, MRPL43, MRPL44, MRPL45, MRPL47, MRPL48, MRPL49, MRPL50, MRPL51, MRPL52, MRPL54, MRPL57,
MRPL58, MRPL9, MRPS10, MRPS12, MRPS14, MRPS15, MRPS17, MRPS18A, MRPS18B, MRPS18C, MRPS21, MRPS22, MRPS23, MRPS24, MRPS25, MRPS27, MRPS28, MRPS30, MRPS31, MRPS35, MRS2, MRTFA, MRTFB, MRTO4, MS4A8,
MSANTD2, MSANTD3, MSANTD4, MSH3, MSH5, MSL1, MSL2, MSLN, MSLNL, MSMO1, MSMP, MSRB2, MST1, MST1R, MSTO1, MSX2, MT1A, MT1E, MT1F, MT1G, MT1X, MTA2, MTARC2, MTBP, MTCH1,
MTCL1, MTCL2, MTERF1, MTERF2, MTERF4, MTF1, MTF2, MTFR1L, MTG2, MTHFD2L, MTHFS, MTHFSD, MTIF2, MTLN, MTM1, MTMR12, MTMR14, MTMR2, MTMR4, MTMR9, MTNAP1, MTO1, MTOR, MTPAP, MTPN,
MTRES1, MTREX, MTRF1, MTRF1L, MTRNR2L8, MTRR, MTTP, MTUS1, MUC1, MUC13, MUL1, MUS81, MUTYH, MVB12A, MVK, MVP, MX1, MXD1, MXD3, MXI1, MYBPC1, MYC, MYCBP, MYCBP2, MYCL,
MYCN, MYG1, MYL12A, MYL12B, MYL6, MYL6B, MYLK, MYLK3, MYNN, MYO10, MYO15A, MYO15B, MYO18A, MYO18B, MYO19, MYO1A, MYO1B, MYO1H, MYO6, MYO7A, MYO7B, MYO9B, MYOF, MYOM1, MYOM2,
MYOM3, MYORG, MYPOP, MYRFL, MYSM1, MYZAP, MZT2A, MZT2B, N4BP2, N4BP2L1, N4BP2L2, NAA20, NAA25, NAA35, NAA38, NAA50, NAA60, NAA80, NAALADL2, NAB1, NAB2, NABP1, NACA, NACC1, NADK,
NADK2, NADSYN1, NAE1, NAF1, NAGA, NAGK, NAGLU, NAGPA, NAIF1, NAMPT, NANP, NANS, NAP1L4, NAPA, NAPB, NAPEPLD, NAPG, NARS1, NAT10, NAT9, NATD1, NAV1, NAXD, NBAS, NBDY,
NBEA, NBEAL1, NBL1, NBN, NBPF1, NBPF11, NBPF12, NBR1, NCAPD2, NCAPD3, NCAPG, NCAPG2, NCAPH2, NCBP1, NCDN, NCEH1, NCK1, NCKAP1, NCLN, NCOA2, NCOA3, NCOA4, NCOA6, NCOA7, NCOR1,
NCOR2, NCR3LG1, NCSTN, NDC1, NDE1, NDEL1, NDFIP1, NDFIP2, NDRG1, NDRG2, NDUFA10, NDUFA12, NDUFA13, NDUFA2, NDUFA3, NDUFA5, NDUFA6, NDUFA7, NDUFA8, NDUFAB1, NDUFAF1, NDUFAF2, NDUFAF4, NDUFAF5, NDUFAF6,
NDUFAF7, NDUFB10, NDUFB3, NDUFB5, NDUFB6, NDUFB7, NDUFS2, NDUFS4, NDUFS5, NDUFS7, NDUFS8, NDUFV1, NDUFV3, NEBL, NECAP1, NECAP2, NECTIN1, NECTIN3, NEDD1, NEDD4, NEDD4L, NEDD8, NEDD8-MDP1, NEDD9, NEIL1,
NEIL3, NEK10, NEK11, NEK2, NEK4, NEK6, NEK7, NEK8, NEK9, NELFA, NELFB, NELFE, NEMF, NEMP1, NENF, NES, NEU1, NEU3, NEURL1, NEURL2, NEURL4, NEUROD4, NF2, NFATC3, NFE2,
NFE2L1, NFE2L2, NFIA, NFIB, NFIC, NFIX, NFKB1, NFKB2, NFKBIA, NFKBID, NFKBIL1, NFKBIZ, NFS1, NFYA, NFYB, NFYC, NGEF, NGLY1, NHEJ1, NHLRC1, NHLRC3, NHP2, NIBAN1, NIBAN2, NIBAN3,
NICN1, NICOL1, NID2, NIF3L1, NIFK, NIN, NINJ1, NINL, NIP7, NIPA1, NIPAL3, NIPAL4, NIPBL, NIPSNAP1, NISCH, NIT1, NKAP, NKAPD1, NKD1, NKIRAS1, NKRF, NKTR, NKX3-1, NKX3-2, NLE1,
NLGN1, NLGN2, NLK, NLN, NLRC5, NLRP1, NLRX1, NMB, NMD3, NME2, NME3, NME6, NME7, NME9, NMRAL1, NMRK1, NMT1, NMUR1, NOB1, NOC3L, NOCT, NOD1, NOD2, NOG, NOL11,
NOL12, NOL4L, NOL6, NOL8, NOL9, NONO, NOP10, NOP14, NOP16, NOP2, NOP53, NOP56, NOP58, NOP9, NOPCHAP1, NOS3, NOSIP, NOX5, NOXO1, NPAS1, NPAS2, NPC1, NPC2, NPDC1, NPFFR2,
NPHP1, NPHP3, NPHP4, NPHS1, NPM1, NPNT, NPR3, NPRL2, NPRL3, NPY1R, NQO2, NR1H2, NR1H3, NR2C1, NR2C2, NR2F1, NR2F2, NR2F6, NR3C1, NR4A1, NR5A1, NR6A1, NRAS, NRBF2, NRBP1,
NRDE2, NREP, NRN1, NRP1, NRP2, NRSN2, NRXN3, NSA2, NSD1, NSD2, NSD3, NSG2, NSMCE1, NSMCE3, NSRP1, NSUN3, NSUN5, NSUN6, NT5C, NT5C2, NT5C3A, NT5DC1, NT5M, NTAN1, NTF4,
NTHL1, NTPCR, NUB1, NUBP1, NUBP2, NUBPL, NUCB1, NUCKS1, NUDC, NUDCD1, NUDCD3, NUDT1, NUDT13, NUDT15, NUDT16, NUDT16L1, NUDT17, NUDT19, NUDT2, NUDT22, NUDT3, NUDT4, NUDT4B, NUDT5, NUDT6,
NUDT8, NUDT9, NUF2, NUFIP1, NUMA1, NUMB, NUP107, NUP153, NUP155, NUP205, NUP214, NUP37, NUP42, NUP43, NUP50, NUP58, NUP62, NUP85, NUP93, NUP98, NUPR1, NUSAP1, NUTF2, NUTM1, NWD1,
NXN, NXNL2, NXPE3, NYAP1, OARD1, OAS1, OAT, OAZ1, OAZ2, OAZ3, OBSL1, OCEL1, OCIAD1, OCIAD2, OCLN, ODAD1, ODAD3, ODAD4, ODAM, ODF2, ODF2L, ODR4, OFD1, OGDH, OGFOD2,
OGG1, OGT, OIP5, OLA1, OLFM1, OLFML2A, OMA1, ONECUT2, OPA1, OPA3, OPLAH, OPRL1, OR2V2, ORC1, ORC2, ORC4, ORMDL1, ORMDL3, OSBP, OSBP2, OSBPL10, OSBPL11, OSBPL1A, OSBPL2, OSBPL3,
OSBPL7, OSBPL8, OSBPL9, OSCAR, OSCP1, OSER1, OSGEPL1, OSGIN1, OSGIN2, OSR2, OSTC, OSTF1, OTUB1, OTUB2, OTUD1, OTUD3, OTUD4, OTUD6B, OTUD7A, OTULIN, OVGP1, OVOL2, OXA1L, OXNAD1, OXR1,
OXSM, OXSR1, P2RX5, P2RY1, P2RY6, P3H3, P4HB, P4HTM, PAAF1, PAAT, PABIR1, PABIR3, PABPC1, PABPN1, PACC1, PACRG, PACS2, PACSIN1, PACSIN2, PACSIN3, PADI4, PAFAH1B2, PAFAH1B3, PAFAH2, PAIP1,
PAIP2, PAIP2B, PAK1, PAK1IP1, PAK4, PAK6, PALB2, PALD1, PALLD, PALM2AKAP2, PALS1, PAM, PANK1, PANK2, PANK4, PAOX, PAPOLA, PAPOLG, PAPSS1, PAPSS2, PAQR3, PAQR4, PARD3B, PARG, PARK7,
PARN, PARP15, PARP16, PARP3, PARP6, PARP8, PARP9, PARPBP, PARS2, PARVA, PASK, PATL2, PATZ1, PAWR, PAX9, PAXBP1, PAXIP1, PBK, PBRM1, PBX1, PBX2, PBX3, PC, PCBP1, PCBP2,
PCBP4, PCCA, PCCB, PCDH1, PCED1A, PCED1B, PCGF2, PCGF6, PCID2, PCIF1, PCLAF, PCLO, PCMT1, PCMTD1, PCNA, PCNX1, PCNX3, PCOLCE, PCSK4, PCSK5, PCSK7, PCSK9, PCYOX1, PCYT1A, PDAP1,
PDCD10, PDCD2, PDCD4, PDCD5, PDCD7, PDCL, PDCL3, PDE11A, PDE3A, PDE3B, PDE4A, PDE4C, PDE4D, PDE5A, PDE6D, PDE8A, PDE9A, PDGFB, PDHB, PDHX, PDIA4, PDIA5, PDIK1L, PDK1, PDK3,
PDK4, PDLIM1, PDLIM4, PDLIM7, PDP1, PDP2, PDRG1, PDSS1, PDSS2, PDXDC1, PDZD2, PDZD8, PEAK1, PEAR1, PEBP1, PECR, PEF1, PEG10, PELI1, PELI2, PELO, PELP1, PEMT, PEPD, PER1,
PERP, PES1, PET100, PET117, PEX12, PEX13, PEX14, PEX16, PEX19, PEX2, PEX26, PEX3, PEX39, PEX5, PFDN4, PFDN5, PFDN6, PFKFB2, PFKFB4, PFKM, PFN1, PFN2, PGAM5, PGAP1, PGAP2,
PGAP3, PGAP4, PGBD1, PGBD2, PGBD3, PGBD4, PGD, PGK1, PGLS, PGM1, PGM2, PGM2L1, PGP, PGPEP1, PGS1, PHAF1, PHAX, PHB1, PHB2, PHC1, PHC2, PHC3, PHETA2, PHF1, PHF11,
PHF12, PHF13, PHF14, PHF19, PHF20, PHF21A, PHF23, PHF3, PHF5A, PHF6, PHF8, PHGR1, PHIP, PHKG2, PHLDA1, PHLDA2, PHLDA3, PHLDB2, PHLPP1, PHOSPHO1, PHPT1, PHRF1, PHTF1, PHYHIP, PHYKPL,
PI3, PI4K2A, PI4KA, PI4KB, PIAS1, PIBF1, PICALM, PICK1, PIDD1, PIERCE2, PIF1, PIGB, PIGBOS1, PIGG, PIGK, PIGL, PIGN, PIGO, PIGT, PIGU, PIGW, PIGX, PIH1D1, PIH1D2, PIK3C2B,
PIK3C3, PIK3R3, PIK3R4, PIKFYVE, PIM1, PIM3, PIMREG, PIN1, PIN4, PINX1, PIP4K2B, PIP4K2C, PIP4P1, PIP4P2, PIP5K1B, PIP5K1C, PIP5KL1, PIPOX, PIR, PISD, PITPNC1, PITPNM1, PITPNM2, PITPNM3, PITRM1,
PITX1, PITX2, PIWIL1, PIWIL2, PJA2, PKD1, PKDCC, PKIB, PKIG, PKM, PKMYT1, PKN1, PKNOX1, PKP2, PKP3, PKP4, PLA2G12A, PLA2G15, PLA2G2A, PLA2G2C, PLA2G6, PLA2R1, PLAA, PLAAT3, PLAAT4,
PLAC8, PLAG1, PLAGL2, PLAU, PLAUR, PLBD1, PLBD2, PLCB1, PLCB2, PLCD3, PLD1, PLD3, PLD6, PLEC, PLEK2, PLEKHA1, PLEKHA3, PLEKHA4, PLEKHA5, PLEKHA6, PLEKHA8, PLEKHB2, PLEKHF2, PLEKHG2, PLEKHG3,
PLEKHG5, PLEKHH3, PLEKHJ1, PLEKHM1, PLEKHO2, PLEKHS1, PLIN3, PLIN4, PLK1, PLK2, PLLP, PLOD1, PLOD3, PLPBP, PLPP1, PLPP3, PLPP5, PLS1, PLSCR1, PLSCR2, PLXDC1, PLXNB2, PLXNC1, PLXND1, PMEL,
PML, PMM1, PMM2, PMP22, PMPCA, PMPCB, PMS1, PMS2, PNISR, PNKD, PNKP, PNO1, PNPLA1, PNPLA6, PNPT1, PNRC1, PNRC2, POC1A, POC1B, POC1B-GALNT4, POC5, PODNL1, PODXL2, POFUT3, POGK,
POGLUT1, POGLUT2, POGLUT3, POGZ, POLB, POLD2, POLD3, POLD4, POLDIP2, POLDIP3, POLE, POLE3, POLE4, POLG, POLH, POLK, POLL, POLM, POLQ, POLR1A, POLR1B, POLR1C, POLR1D, POLR1E, POLR1F,
POLR1G, POLR1H, POLR2B, POLR2C, POLR2E, POLR2F, POLR2G, POLR2H, POLR2K, POLR2M, POLR3B, POLR3C, POLR3D, POLR3F, POLR3GL, POLR3K, POM121, POM121C, POM121L2, POMGNT1, POMK, POMP, POMT1, POMT2, PON2,
POP4, POP5, POR, PORCN, POT1, POU2AF1, POU2F1, POU2F2, POU2F3, POU3F1, PPA1, PPA2, PPARA, PPARD, PPARG, PPCDC, PPCS, PPEF1, PPFIA1, PPFIA3, PPFIA4, PPFIBP1, PPFIBP2, PPHLN1, PPIA,
PPIB, PPIC, PPID, PPIE, PPIH, PPIL2, PPIL3, PPIL6, PPIP5K2, PPM1A, PPM1D, PPM1G, PPM1H, PPM1J, PPM1L, PPM1N, PPOX, PPP1CB, PPP1CC, PPP1R10, PPP1R11, PPP1R12A, PPP1R12B, PPP1R13L, PPP1R14B,
PPP1R15A, PPP1R15B, PPP1R18, PPP1R1A, PPP1R1B, PPP1R2, PPP1R21, PPP1R35, PPP1R37, PPP1R3B, PPP1R3D, PPP1R3E, PPP1R7, PPP1R8, PPP1R9A, PPP1R9B, PPP2CB, PPP2R1A, PPP2R2A, PPP2R2C, PPP2R3A, PPP2R3C, PPP2R5A, PPP2R5B, PPP2R5C,
PPP2R5D, PPP2R5E, PPP3CA, PPP3CB, PPP3R1, PPP4R2, PPP4R3A, PPP4R3B, PPP5C, PPP5D1P, PPP6C, PPP6R1, PPP6R3, PPRC1, PPT1, PQBP1, PRAG1, PRC1, PRCC, PRDM1, PRDM10, PRDM15, PRDM4, PRDM8, PRDX1,
PRDX2, PRDX4, PRELID1, PRELID2, PRELID3A, PRELID3B, PREP, PREPL, PRH1, PRICKLE1, PRICKLE3, PRICKLE4, PRIM1, PRIM2, PRKAB1, PRKACA, PRKAG1, PRKAR1A, PRKCA, PRKCD, PRKCE, PRKCG, PRKCH, PRKCI, PRKCQ,
PRKCSH, PRKCZ, PRKD2, PRKD3, PRKDC, PRKG1, PRKN, PRKRIP1, PRLR, PRMT1, PRMT3, PRMT6, PRMT7, PRMT9, PRNP, PROCR, PROKR1, PROM1, PROM2, PRORP, PROS1, PROSER1, PROSER2, PROSER3, PRP4K,
PRPF18, PRPF19, PRPF3, PRPF31, PRPF38A, PRPF38B, PRPF4, PRPF40B, PRPF6, PRPF8, PRPH, PRPSAP1, PRPSAP2, PRR11, PRR12, PRR14, PRR14L, PRR15, PRR3, PRR4, PRR5, PRR5-ARHGAP8, PRR5L, PRR7, PRRC1,
PRRC2A, PRRG1, PRRG2, PRRG4, PRRT1B, PRRT4, PRSS16, PRSS35, PRXL2A, PRXL2B, PSAP, PSAT1, PSD3, PSIP1, PSKH1, PSMA1, PSMA2, PSMA4, PSMB1, PSMB10, PSMB3, PSMB4, PSMB5, PSMB7, PSMB8,
PSMB9, PSMC2, PSMC3, PSMC4, PSMC5, PSMC6, PSMD1, PSMD11, PSMD13, PSMD14, PSMD2, PSMD3, PSMD4, PSMD5, PSMD6, PSMD7, PSMD8, PSMD9, PSME1, PSME2, PSME3, PSMG2, PSMG4, PSORS1C1, PSPC1,
PSPH, PSRC1, PSTK, PTAR1, PTBP1, PTBP3, PTCD1, PTCD2, PTCD3, PTCH1, PTDSS1, PTDSS2, PTGER4, PTGES3L, PTGR2, PTHLH, PTK2, PTK2B, PTK6, PTMA, PTMS, PTOV1, PTP4A1, PTP4A2, PTP4A3,
PTPA, PTPN1, PTPN11, PTPN12, PTPN14, PTPN21, PTPN4, PTPN6, PTPRA, PTPRE, PTPRF, PTPRG, PTPRH, PTPRK, PTPRO, PTPRZ1, PTRH1, PTRH2, PTS, PTTG1, PUF60, PUM1, PURA, PURB, PURG,
PUS1, PUS10, PUS3, PUS7, PVR, PWP1, PWWP2A, PXMP2, PXN, PXT1, PXYLP1, PYGL, PYM1, PYROXD1, PYROXD2, QARS1, QDPR, QNG1, QPCTL, QRICH1, QRSL1, QTRT1, QTRT2, R3HCC1L, R3HDM1,
R3HDM4, RAB10, RAB11A, RAB11B, RAB11FIP3, RAB11FIP4, RAB13, RAB14, RAB17, RAB18, RAB1A, RAB1B, RAB23, RAB25, RAB26, RAB27A, RAB28, RAB29, RAB2A, RAB2B, RAB37, RAB3C, RAB3D, RAB3GAP1, RAB3IL1,
RAB3IP, RAB43, RAB4A, RAB4B, RAB5A, RAB5B, RAB5C, RAB5IF, RAB6A, RAB7A, RAB8A, RAB8B, RABAC1, RABEPK, RABGAP1, RABGAP1L, RABGEF1, RABGGTA, RABGGTB, RABIF, RACGAP1, RAD1, RAD18, RAD21, RAD23A,
RAD23B, RAD51, RAD51AP1, RAD51B, RAD52, RAD54B, RAD54L, RAD9A, RAD9B, RAE1, RAET1E, RAET1L, RAF1, RAG1, RAI1, RAI14, RALB, RALBP1, RALGAPA1, RALGAPA2, RALGAPB, RALGDS, RAMAC, RAN, RANBP1,
RANBP10, RANBP2, RANBP6, RANGAP1, RANGRF, RAP1B, RAP1GAP, RAP1GAP2, RAPGEF2, RAPGEF3, RAPGEF5, RAPGEF6, RAPGEFL1, RAPH1, RARA, RARG, RARS1, RASA1, RASAL1, RASAL2, RASD2, RASGEF1B, RASGRP3, RASGRP4, RASL11A,
RASSF6, RASSF7, RAVER2, RB1, RB1CC1, RBBP4, RBBP5, RBBP6, RBBP8, RBBP8NL, RBBP9, RBCK1, RBFOX2, RBIS, RBKS, RBL1, RBL2, RBM12, RBM12B, RBM14, RBM19, RBM22, RBM23, RBM25, RBM26
